Relations of Homo sapiens CCDC65 in curated interaction databases, through Pathway Commons

CCDC65 interacts with ENO1 (BioGRID) [PMID 34335983]; FBXW7 (BioGRID) [PMID 34335983, 35844805]; HERC1 (IntAct/BioGRID) [PMID 28514442, 33961781]; HERC2 (IntAct/BioGRID) [PMID 28514442, 33961781]; MRPL12 (IntAct/BioGRID) [PMID 30021884]; MYC (BioGRID) [PMID 35844805]; MYCBP2 (IntAct/BioGRID) [PMID 28514442, 33961781]; NCL (IntAct/BioGRID) [PMID 30021884]; NEURL4 (IntAct/BioGRID) [PMID 28514442, 33961781]; PCM1 (IntAct/BioGRID) [PMID 28514442, 33961781]; RET (BioGRID) [PMID 28514442, 33961781]; SLTM (IntAct/BioGRID) [PMID 30021884].
CCDC65 is in a complex with DRC1 (IntAct) [PMID 14681455, 37258679]; DRC3 (IntAct) [PMID 14681455, 37258679]; DRC7 (IntAct) [PMID 14681455, 37258679]; EFCAB2 (IntAct) [PMID 14681455, 37258679]; FBXL13 (IntAct) [PMID 14681455, 37258679]; GAS8 (IntAct) [PMID 14681455, 37258679]; IQCA1 (IntAct) [PMID 14681455, 37258679]; IQCD (IntAct) [PMID 14681455, 37258679]; IQCG (IntAct) [PMID 14681455, 37258679]; TCTE1 (IntAct) [PMID 14681455, 37258679].